GO term: peptide binding
Species: Pseudomonas aeruginosa PAO1
Database: Gene Ontology annotations
Description: Binding to a peptide, an organic compound comprising two or more amino acids linked by peptide bonds.
Identifier: GO:0042277
Parent terms: is a binding
Aspect: molecular function
Evidence codes: IEA electronic annotation

Genes annotated directly (1):
- surA (chaperone SurA): enables, IEA
